Transcription factor: CBX8 (chromobox 8)
Species: Homo sapiens
Database: TransmiR v3, ChIP-seq

Level 1: binding at a predicted promoter (11):
- hsa-mir-4476
- hsa-mir-424
- hsa-mir-6724-1
- hsa-mir-3648-1
- hsa-mir-548h-2
- hsa-mir-596
- hsa-mir-12136
- hsa-mir-503
- hsa-mir-10401
- hsa-mir-4540
- hsa-mir-3155a

Level 2: binding at a promoter supported by high-throughput data (4):
- hsa-mir-425
- hsa-mir-4461
- hsa-mir-191
- hsa-mir-4485
